GO term: definitive erythrocyte differentiation
Species: Bos taurus
Database: Gene Ontology annotations
Description: Erythrocyte differentiation which occurs as part of the process of definitive hemopoiesis.
Identifier: GO:0060318
Synonyms: definitive erythropoiesis; definitive RBC differentiation; definitive red blood cell differentiation
Parent terms: is a erythrocyte differentiation; part of definitive hemopoiesis
Aspect: biological process
Evidence codes: IEA electronic annotation

Genes annotated directly (1):
- CDK5RAP3 (CDK5 regulatory subunit associated protein 3): involved in, IEA
